Organism: Homo sapiens
Source: RegNetwork

Targets (4):
ATXN2 HMGA2 RBBP8 TRIM28

Regulator: ZNF350 (zinc finger protein 350)
